Pathway: p38 MAPK pathway
Species: Homo sapiens
Database: PANTHER Pathway, Enrichment Map gene sets
Identifier: P05918

Genes (28):
SRF, TRAF6, RPS6KA4, IL1R1, MAPKAPK3, MEF2B, EEF2K, MEF2D, MAP2K4, MAPK14, MEF2C, MAP2K6, MAP3K7, TAB1, MKNK1, MAPK13, MAPKAPK2, MAPK11, EIF4E, RPS6KA5, MKNK2, TAB2, MAP3K10, MAP3K4, MAPK12,
ATF1, ELK1, HSPB1
